Gene set: sterile WBPhenotype:0000688 (part 2 of 2)
Species: Caenorhabditis elegans
Database: WormEnrichr library Phenotypes WormBase 2018
Set type: genes associated with a phenotype

Genes, continued:
nmy-2, ZK1248.20, pygo-1, eif-2Bdelta, hsr-9, lin-35, rpb-5, ceh-45, tba-4, slr-2, spe-47, T28D6.5, spat-3, clhm-1, kars-1, aars-2, F15D3.4, F25D1.11, his-14, let-73, nssp-7, cfim-1, fbxa-76, chtb-1, ags-3,
kle-2, spe-55, evl-15, taf-5, F53F4.25, F59G1.12, wbp-2, 21ur-7379, let-40, chtl-1, spe-49, chst-1, algn-1, ift-81, F29B9.11, rike-1, F32B5.1, gars-1, glf-1, K12H4.5, gtl-2, trr-1, zip-6, mrps-23, Y71G12B.30,
dpy-20, czw-1, mcm-5, let-522, nas-37, R107.5, let-502, glrx-3, ife-1, F57H12.10, 21ur-14084, egg-3, H06A10.t1, let-57, phb-1, air-1, ptr-4, let-466, unc-33, spdl-1, ant-1.3, dnsn-1, cars-2, F59E12.17, let-986,
axl-1, kin-20, jhdm-1, T07F8.4, F26E4.7, abc-1, ttr-14, set-16, lin-26, nuo-2, sds-22, dylt-3, gtnt-39, nas-25, apb-1, tsen-34, cyn-12, cct-2, vha-11, stu-9, cdk-2, let-280, C04D8.3, dhfr-1, K12H4.t1,
pod-1, 21ur-12537, 21ur-8512, T08D2.5, T07C12.4, exc-5, hmg-1.2, imb-3, vgln-1, hsd-3, ZC317.1, let-977, unc-17, C28A5.t2, ptc-1, egal-1, pph-6, let-2, hmg-5, pax-3, tbb-2, pqbp-1.1, tkt-1, rpl-10a, nol-58,
copg-1, cogc-8, set-4, folt-1, pot-3, prx-5, rabs-5, pph-4.1, tin-44, cah-4, F59G1.11, ceh-18, xrn-2, hil-4, thoc-1, pat-10, tln-1, cdc-25.4, let-357, cyc-2.1, haps-1, let-716, sft-4, ufd-1, 21ur-12205,
his-40, cdc-6, tbc-17, C10F3.9, tut-1, E02D9.1, spl-1, bud-13, mcm-2, algn-8, abcf-1, fbl-1, vha-1, him-1, mtcl-1, his-22, lonp-1, 21ur-3742, F26A3.4, bet-1, cutl-16, T01H3.2, htp-3, pab-1, pmk-1,
cct-3, pfd-6, prp-38, C06B8.t2, arx-7, let-109, mrps-12, 21ur-13493, F42H10.9, inf-1, riok-1, mog-5, lpd-5, C03D6.1, cts-1, ptr-23, H41C03.1, dcr-1, ndk-1, rpl-23A.1, rga-3, hira-1, dnj-24, vps-36, F55F10.1,
peb-1, ztf-17, hrpr-1, ugt-58, dph-1, F22B3.13, ceh-16, tmem-208, syx-18, 21ur-11608, tlk-1, tag-325, gck-1, ceh-88, unc-18, kin-19, mom-5, orai-1, lgg-2, F47B7.14, 21ur-8828, his-1, W05E10.8, srh-202, atad-3,
eif-3.E, ttll-11, hars-1, mlt-7, chl-1, pas-6, tmem-17, pha-2, Y73F8A.1159, F10E9.5, ife-3, fcp-1, sec-3, enpl-1, acn-1, unc-119, glr-4, let-164, nuo-5, C15A11.2, let-424, sox-2, pgs-1, sftb-2, Y73B3A.18,
gon-14, spe-5, unc-45, lpd-2, vha-9, mnat-1, nhr-66, 21ur-8348, C49A9.9, mtr-4, rps-10, rpl-11.1, sti-1, rpl-14, rps-6, scc-2, nog-1, pqn-70, F26A3.11, F59G1.14, cid-1, lnkn-1, asb-2, sep-1, sam-4,
lig-1, hsf-1, eat-3, rba-1, ddx-23, 21ur-4781, dvc-1, F32D8.4, cdc-5L, C10F3.14, atp-4, C04D8.5, ceh-32, let-732, C27F2.10, unc-59, cars-1, metl-13, lec-2, rho-1, let-721, sup-40, dnc-5, rskn-2, dyrb-1,
srh-174, nhr-192, hsp-60, E02H9.3, mrpl-40, let-551, gex-2, let-70, gtf-2H2C, rab-1, snu-23, glp-4, swp-1, him-8, vps-37, syd-9, R07H5.13, bli-4, F01G10.9, vab-23, Y105E8A.2, rsks-1, mks-2, dhs-4, Y47D3A.21,
inpp-5K, vps-22, acly-1, vps-26, tre-3, del-3, nfs-1, cyc-1, F10D11.6, cpg-8, 21ur-10411, rpn-5, F45F2.9, let-285, rpt-4, F43E2.1, lin-53, zen-4, R186.3, T26G10.1, rib-2, his-42, F37C12.14, swsn-3, his-49,
tost-1, top-1, rpb-7, 21ur-2842, evl-12, let-64, ref-2, bath-43, lpd-8, 21ur-8405, tct-1, eif-6, ari-1.1, ego-2, rei-2, csn-2, mec-7, let-469, C32D5.8, egl-38, tag-51, mel-11, sams-1, elt-1, bus-8,
W02D7.6, dve-1, W05E10.9, tbx-33, B0395.3, C35A5.13, tatn-1, cyk-7, rmd-3, spe-6, pam-1, tag-335, repo-1, Y79H2A.3, srj-35, lsy-13, sup-30, stt-3, met-1, sld-2, his-37, let-614, eif-2beta, ptr-24, lin-16,
W04D2.4, 21ur-14050, col-48, hlh-2, rpl-36, R107.11, Y95B8A.4, egl-19, pdi-2, adk-1, dro-1, pak-1, rpn-1, K06A1.7, prp-19, rpl-38, ggtb-1, ippk-1, bec-1, snu-66, xpo-7, let-656, F45G2.8, evl-18, spe-26,
ben-1, gsr-1, spn-4, K07E3.9, set-2, crls-1, glb-6, mcm-4, hst-1, mrpl-30, lrr-1, 21ur-12179, acl-8, fog-1, cdc-48.1, pabp-2, nlp-40, ZK1248.17, let-418, pitr-3, rpl-31, C56A3.10, dars-1, K01D12.7, mfap-1,
ZK686.3, let-723, toc-1, mes-3, smap-1, vha-19, col-150, sdha-1, apm-1, C02B8.11, sre-19, rrn-1.1, his-25, dsh-2, klu-2, rab-7, nep-25, sqv-5, F54H5.3, dnj-15, nol-6, rps-12, ekl-1, F42H10.6, Y51A2A.4,
sos-1, mma-1, srh-162, acy-4, tam-1, daf-14, F25D1.9, let-381, rnp-8, lat-1, znf-236, aco-2, chp-1, drsh-1, ceh-51, baf-1, pptr-2, icp-1, ssb-1, let-588, apc-1, cox-5B, prx-1, pssy-2, JC8.16,
npp-4, crb-1, H06A10.1, perm-3, pat-3, C05D2.11, cdk-11.1, Y54E2A.9, hlh-30, let-475, prp-8, rack-1, car-1, dnj-26, moa-2, ahcy-1, eif-1, C32D5.18, hrpc-1, ZK856.11, gpr-1, nra-1, ocrl-1, rps-14, etc-1,
let-335, ril-1, let-664, sre-16, let-765, let-325, F55F8.3, ceh-60, hbl-1, arl-1, nhr-139, ndab-2, arl-8, pisy-1, akap-17A, egg-5, mog-3, Y43F8B.19, gasr-8, npp-7, mltn-3, cyl-1, smo-1, B0280.9, rps-23,
idha-1, F49E2.5, pop-1, nduf-9, unc-15, ost-1, R05D3.8, rpb-2, aph-1, bop-1, tmem-184, stu-3, gon-2, puf-8, acr-16, T02G5.11, let-720, let-372, szy-2, sls-2.1, ppm-1.A, ndub-7, let-584, brc-2, T05F1.9,
rpl-10L, mrps-14, rps-11, let-321, M04B2.4, T07F12.4, sdz-1, emb-1, unc-1, ash-2, spcs-3, AC8.6, chk-1, mapk-15, C50H2.13, F15A2.10, ttn-1, atg-16.2, tir-1, Y57E12AL.6, sna-2, fath-1, vit-3, rpn-3, F37F2.2,
cfp-1, srxa-10, ZK686.1, stu-12, his-9, spe-15, his-6, Y75B12A.1, evl-2, coq-6, sas-6, klf-3, sftd-3, Y105E8A.20, arf-5, his-52, K07F5.14, T26A8.4, sec-8, linc-159, acbp-3, pigo-1, Y82E9BR.28, his-67, sqr-1,
21ur-2905, ddx-15, oaz-1, gld-2, dnc-3, nprl-2, tag-115, sys-1, emb-4, pfd-2, C32D5.12, imb-1, eef-2, act-4, F53E2.2, Y82E9BR.19, madd-3, pat-2, rap-1, ceh-6, teg-4, let-350, Y43C5A.3, Y39B6A.49, klp-19,
wve-1, nssp-4, romo-1, rpl-26, slcf-1, puf-3, C18A3.3, fib-1, R10D12.15, eas-1, D1046.18, pygl-1, E01B7.2, nol-56, ztf-13, T25B9.5, let-476, pars-1, F10D7.5, cct-7, ilcr-2, snrp-3, nac-2, T28F2.1, let-130,
egl-15, F22B3.10, cyb-3, hlh-1, Y51H7C.7, tag-234, exos-9, unc-112, C42C1.12, cha-1, Y40C5A.4, cct-8, mrps-35, hsp-90, nstp-6, ift-20, clh-5, K01A2.4, fat-7, Y55F3AM.11, F27C1.3, D1009.t2, fer-7, cogc-4, mrpl-32,
T05G5.17, srh-159, rps-13, ergi-3, C56A3.9, F42H10.13, alg-1, letm-1, stdh-2, stip-1, lsm-1, hpo-18, npp-1, cdgs-1, 21ur-7288, exoc-7, Y48A6C.6, exos-4.2, knl-2, hmgs-1, ftt-2, ubxn-2, 21ur-4564, let-756, acy-2,
sec-61.B, C11D2.7, mig-38, T19E7.24, sec-11, wrm-1, fem-1, F52D10.4, wdr-5.1, 21ur-1853, ubc-1, let-516, let-550, M01G5.9, taf-1, hgrs-1, unc-22, K09E4.1, Y54F10AR.1, spd-3, sna-1, homt-1, byn-1, let-725, let-313,
sre-17, mrps-27, fdps-1, toca-2, Y45G12C.13, icd-1, uaf-1, mom-2, umps-1, mrpl-23, unc-118, alh-1, eif-2Bbeta, rpl-6, F56C11.3, dmd-4, K12H4.3, prpf-4, kbp-4, lin-23, cbp-3, mlt-2, praf-3, F26A3.5, rhgf-3,
21ur-13413, set-1, sop-3, pas-4, nxt-1, zif-1, copb-2, clec-217, acl-6, gon-1, sqt-3, nhr-49, iff-1, Y53F4B.40, grd-1, ppfr-1, wdr-5.3, mdt-10, dpy-28, sas-7, ztf-11, sir-2.4, olrn-1, B0280.17, unc-94,
spcs-1, evl-23, dyci-1, hcp-6, lin-12, tmed-10, unc-62, fer-1, pas-5, mfsd-13.2, gsa-1, W05F2.4, atp-5, col-185, samp-1, nhr-269, F35G12.5, egg-4, ogdh-1, daf-31, ctbp-1, T23G7.2, aatf-1, W05E10.10, ppm-1.G,
pry-1, ncl-2, R07H5.9, ZK546.5, wee-1.3, cye-1, ints-1, egg-6, pgl-1, dpy-26, rnr-1, cdc-48.2, mrps-17, K07A12.5, sup-37, cogc-2, lin-15A, 21ur-12364, rsa-1, 21ur-10699, F26E4.14, unc-52, K07F5.12, Y82E9BR.17, pdhb-1,
eif-2Bgamma, 21ur-15588, ooc-4, copd-1, F01G10.10, emo-2, mca-3, maph-1.1, apc-17, nhr-31, abce-1, vha-18, mog-4, nhr-8, rig-3, mxt-1, ints-6, K01G5.12, sna-3, cfim-2, mrpl-50, mig-22, ints-5, tsp-15, rpap-2,
snrp-200, tag-151, eif-3.C, evl-17, nduc-2, nuo-3, F52D10.2, ndus-8, lin-1, nud-1, kin-3, T09A5.5, scp-1, pqm-1, pha-4, T11G6.5, tmem-120, bcl-7, T20B12.3, mrps-18C, pir-1, polq-1, R07B1.20, Y48G1C.8, inx-14,
spe-57, ace-4, vps-35, prp-6, tag-267, npp-21, F54C9.12, acr-2, sqv-3, wts-1, Y38E10A.3, sqv-8, gei-4, mag-1, dnj-8, snb-1, exos-3, epn-1, F59C6.12, R144.13, spe-42, fli-1, ant-1.1, K03A11.8, csn-5,
ccf-1, C06E7.4, T28F2.2, rpl-23A.2, mes-6, act-3, eef-1A.1, T08G5.19, mog-2, nrde-2, lin-59, atgl-1, W05F2.3, ints-4, bckd-1B, Y76G2A.2, tim-1, C28A5.12, ZK688.5, B0511.6, dlst-1, his-41, F32G8.2, ept-1, 21ur-12335,
spe-45, arp-1, spk-1, ubq-2, rbm-22, let-92, orc-2, evl-19, tads-1, met-2, rpl-3, let-538, acy-1, mdf-2, lars-2, tofu-7, nhr-140, sma-5, swt-5, Y48G8AL.7, F40H6.6, slc-25A37, lin-66, let-115, F18H3.6,
mrpl-54, mel-25, F15D4.4, ZK1248.21, F48C1.3, gon-6, F49C12.12, hipr-1, nipi-3, htz-1, ubc-12, gcp-2.2, F54C4.7, let-323, ppfr-4, rps-2, Y55F3AM.21, gcn-1, lin-61, Y39G8C.6, 21ur-3472, die-1, F52C6.3, ZK1248.19, gip-2,
his-24, F47B7.2, rars-1, prde-1, zfh-2, ddb-1, kcc-3, mrpl-22, C25D7.10, iff-2, C32D5.10, npp-3, ptc-2, 21ur-15040, capg-1, ifet-1, ubc-3, elt-2, grl-17, C35E7.10, paa-1, oops-1, mlh-1, F28C6.8, T01H3.3,
let-60, Y73B3A.9, rps-27A, Y75B8A.33, rpl-17, C44H4.6, slc-30A5, nspb-3, end-1, nhr-44, arf-1, noca-1, rsp-1, sre-15, snr-7, T22H9.1, scpl-4, gei-17, 21ur-14436, D1046.2, cebp-2, let-429, gst-25, cul-1, nbs-1,
sem-5, M18.6, cmd-1, eif-4A3, mig-32, polg-1, hnd-1, ucr-1, eif-3.I, ZK1128.3, ced-12, lin-54, lars-1, F38A1.8, ZC404.15, atf-7, C47E8.11, R186.8, E04F6.4, rars-2, hel-1, egl-26, nlp-48, ins-17, sec-12,
spe-11, din-1, atl-1, F56F11.4, C16D2.1, sec-24.1, fezf-1, ceh-34, C55A6.11, nhr-22, swsn-9, ehs-1, eat-16, nsun-1, B0513.7, fshr-1, hda-1, F59B2.9, tba-2, sdc-2, pmt-2, top-3A, gldi-8, lipl-7, his-72,
ubq-1, ints-2, mcm-3, dlc-1, Y39C12A.10, spat-1, T04A8.7, F55C12.11, ced-9, hsp-4, mum-2, vars-1, vha-15, ins-22, smgl-2, mrps-9, hcp-3, vps-60, ndc-80, perm-1, let-858, fau-1, mab-10, perm-2, F23B12.7,
capg-2, rog-1, Y51H7C.41, 21ur-2132, vps-28, dmd-5, rpl-39, cap-1, T09A5.15, cyk-4, pdcd-2, him-2, 21ur-14981, rpia-1, mac-1, nhr-6, acl-2, spin-4, npp-2, F13H8.2, C10F3.13, rps-29, abtm-1, syx-3, pis-1,
his-65, tpa-1, yars-2, mat-1, ule-1, pkg-2, rad-50, thoc-2, gfat-1, rnr-2, lag-1, pbs-1, clsp-1, ribo-1, T07C12.2, pes-8, syf-3, 21ur-1959, hmgr-1, utp-14, ZK632.11, sptf-3, let-49, gop-2, nkb-1,
rrf-3, szy-5, ceh-27, gck-3, C43F9.5, rpb-12, pbs-4, dli-1, nlr-1, cus-2, mig-6, his-10, vpr-1, nmat-2, F10E9.4, F17C11.15, fdx-2, ndub-2, fnta-1, mars-1, vha-10, let-23, rpl-23, F18H3.1, egl-18,
zfp-1, mca-2, vit-5, klc-2, cct-1, sdha-2, sex-1, aps-1, let-346, nhr-85, uvs-1, K06A4.13, ima-3, T24H7.8, lec-3, evl-16, gon-5, dnj-3, lcmt-1, perm-5, ZK1248.15, F56D2.2, com-1, act-2, F11A10.5,
ptc-3, T01C3.11, frm-1, let-983, acdh-10, pnk-1, nola-3, 21ur-12911, san-1, his-48, his-26, gfl-1, unc-37, syp-4, pro-1, ZK1127.3, mdt-8, str-73, 21ur-14649, rab-18, F13C5.2, lpin-1, rplp-2.1, chc-1, perm-4,
ZK218.8, pie-1, let-634, K07C11.11, mtm-3, E02H1.1, csk-1, pcn-1, mdt-26, pat-6, eol-1, mct-6, F40G12.10, ceh-24, 21ur-14332, pgm-3, eps-8, let-975, gfi-2, bus-24, gogo-1, got-2.1, let-278, rpl-35, rfp-1,
Y95D11A.1, cdt-2, mjl-1, alkb-8, F54D1.6, ccdc-55, let-413, emb-9, mdt-6, F54D5.5, rme-2, ostd-1, H06I04.3, R107.9, vrk-1, cox-4, dsb-1, rps-24, F48A9.4, col-131, C37E2.7, txt-10, R53.5, srh-215, F44E5.1,
chs-1, sec-10, mdt-4, pfk-1.1, W03F8.4, lsy-22, let-662, ears-2, sphk-1, ubc-9, C04D8.2, lact-9, T13F2.2, itx-1, nars-1, spig-3, rpl-21, ksr-2, npp-5, let-722, let-355, Y64G10A.7, let-715, mek-2, tax-2,
F59H6.3, asg-2, F42H10.15, cyk-1, rpl-34, gtf-2F1, sid-3, T12F5.2, par-3, C36B1.14, lipt-1, btbz-2, nep-16, let-782, spe-4, tra-1, lpd-6, sor-1, ppk-1, F39H2.3, mrg-1, ulp-2, cal-6, zeel-1, gfrp-1,
rpl-24, npp-16, prp-17, odd-2, syx-5, knl-3, T01C2.3, K06A1.2, F16B12.6, nbet-1, irx-1, adt-2, 21ur-6860, let-650, klp-18, pbrm-1, 21ur-9557, kdp-1, rgr-1, him-5, gas-1, tofu-5, cbp-1, msh-4, mrps-10,
Y57G11C.1147, itr-1, clpp-1, mrpl-18, lin-45, egc-3, E03H4.8, atp-3, cct-4, pdha-1, zyg-1, rps-7, try-12, rpb-6, oig-4, his-54, kin-2, snpc-3.4, mel-31, W04B5.5, rbbp-5, T02H6.11, vps-11, best-1, hut-1,
21ur-13306, rtfo-1, nhr-150, mdmh-35, cpb-1, ptp-3, mrt-1, 21ur-8482, vdac-1, mlt-3, K10D2.5, fitm-2, F59B2.18, vit-4
